Ventricular Dysfunction
Homo sapiens, DisGeNET, curated associations

UMLS: C0242973
Class: Pathologic Function

Associated genes (8):
- ADRB1 (adrenoceptor beta 1): score 0.31; CTD; 1 papers
- ADORA1 (adenosine A1 receptor): score 0.30; CTD; 1 papers
- ADORA2A (adenosine A2a receptor): score 0.30; CTD; 1 papers
- ALDH2 (aldehyde dehydrogenase 2 family member): score 0.30; CTD; 1 papers
- DMD (dystrophin): score 0.30; CTD; 1 papers
- GAA (alpha glucosidase): score 0.30; CTD; 1 papers
- IGF2R (insulin like growth factor 2 receptor): score 0.30; CTD; 1 papers
- TNF (tumor necrosis factor): score 0.30; CTD; 1 papers
